Sm-like protein family complex
Gallus gallus, Gene Ontology annotations

A protein complex containing members of the Like-Sm family of proteins, which includes both the Sm proteins and the Lsm proteins, and which generally form hexameric or heptameric ring structures which bind to RNA. While some of these ring complexes may form independently of RNA, many only form in association with their target RNA. In addition to Lsm-family proteins, many of these complexes contain additional protein members. Members of this family of complexes include the snRNPs which comprise the majority of the spliceosome. Others are involved in the 5' to 3' degradation pathways of mRNAs in the cytoplasm and of unspliced transcripts in the nucleus, as well as other diverse roles.

Identifier: GO:0120114
Parent terms: is a protein-containing complex
Child terms with annotated genes: small nuclear ribonucleoprotein complex (60); SMN complex (7); pICln-Sm protein complex (4); SMN-Gemin2 complex (1); SMN-Sm protein complex (14); Lsm2-8 complex (2); Lsm1-7-Pat1 complex (3)
Aspect: cellular component
Evidence codes: IBA biological aspect of ancestor

Genes annotated directly (1):
- GEMIN7 (gem nuclear organelle associated protein 7): part of, IBA

Further genes annotated to more specific terms (69):
A0A8V0XAG1, A0A8V0YUS2, AAR2, ARFGEF1, CFAP410, CLNS1A, DDX20, EFTUD2, FAM179B, FMR1, GEMIN2, GEMIN4, GEMIN5, GEMIN8, HEXIM1, HTATSF1, LARP7, LOC112530002, LOC121108097, LSM1, LSM10, LSM11, LSM3, LSM4, LSM5,
LSM6, LSM8, LUC7L, LUC7L2, LUC7L3, PDCD7, PHF5A, PPIH, PRPF3, PRPF4, PRPF40A, PRPF6, RAB33A, RNPC3, SART3, SF3A1, SF3A2, SF3B1, SF3B3, SF3B4, SF3B5, SF3B6, SLU7, SNRNP200, SNRNP35,
SNRNP40, SNRNP48, SNRPA1, SNRPB2, SNRPC, SNRPD2, SNRPD3, SNRPE, SNRPF, SNRPGP15, SNRPN, STRAP, TSSC4, TXNL4A, U2SURP, USP39, ZMAT2, ZMAT5, ZRSR2
